Organism: Rattus norvegicus
Source: Rat Genome Database disease ontology annotations
Evidence codes: ISO sequence orthology

Genes annotated directly (21):
- Dennd5b (DENN domain containing 5B): ISO from ClinVar PMID:25741868
- Dll1 (delta like canonical Notch ligand 1): ISO from ClinVar PMID:25741868
- Drd4 (dopamine receptor D4): ISO PMID:9280153
- Dync1h1 (dynein cytoplasmic 1 heavy chain 1): ISO from ClinVar PMID:25741868
- Flvcr1 (FLVCR choline and heme transporter 1): ISO from ClinVar PMID:21070897
- Foxp1 (forkhead box P1): ISO from ClinVar PMID:25741868
- Frmd5 (FERM domain containing 5): ISO from ClinVar PMID:25741868
- Gria3 (glutamate ionotropic receptor AMPA type subunit 3): ISO from ClinVar PMID:20716669
- Kcnb1 (potassium voltage-gated channel subfamily B member 1): ISO from ClinVar PMID:25741868
- Nsd1 (nuclear receptor binding SET domain protein 1): ISO from ClinVar PMID:15452385
- Nsd2 (nuclear receptor binding SET domain protein 2): ISO from ClinVar PMID:25741868
- Reln (reelin): ISO from ClinVar PMID:28492532
- Scn2a (sodium voltage-gated channel alpha subunit 2): ISO from ClinVar PMID:27824329
- Sin3a (SIN3 transcription regulator family member A): ISO from ClinVar PMID:25741868
- Snap25 (synaptosome associated protein 25): ISO from CTD PMID:17023870
- Spast (spastin): ISO from ClinVar PMID:11039577
- Spred1 (sprouty-related, EVH1 domain containing 1): ISO from ClinVar PMID:19920235
- Sptbn1 (spectrin, beta, non-erythrocytic 1): ISO from ClinVar PMID:25741868
- Stxbp1 (syntaxin binding protein 1): ISO from ClinVar PMID:23708187
- Tcf4 (transcription factor 4): ISO from ClinVar PMID:24126932
- Wars2 (tryptophanyl tRNA synthetase 2 (mitochondrial)): ISO from ClinVar PMID:25741868

Genes annotated directly: ISO from ClinVar (6):
Dyrk1a, Camk2a, Eftud2, Kmt2a, Mast1, Shank1

Disease: Tics
Habitual, repeated, rapid contraction of certain muscles, resulting in stereotyped individualized actions that can be voluntarily suppressed for only brief periods. They often involve the face, vocal cords, neck, and less often the extremities. Examples include repetitive throat clearing, vocalizations, sniffing, pursing the lips, and excessive blinking. Tics tend to be aggravated by emotional stress. When frequent they may interfere with speech and INTERPERSONAL RELATIONS. Conditions which feature frequent and prominent tics as a primary manifestation of disease are referred to as TIC DISORDERS. (From Adams et al., Principles of Neurology, 6th ed, pp109-10)
Identifier: DOID:9007892
Synonyms: Gestural Tic; Gestural Tics; Habit Chorea; Habit Choreas; Habit Spasm; Habit Spasms
Parent terms: is a Dyskinesias
